# SMAD protein signal transduction

Organism: Mus musculus
Source: Gene Ontology annotations
Aspect: biological process
Evidence codes: IBA biological aspect of ancestor; IDA direct assay; IEA electronic annotation; IGI genetic interaction; IMP mutant phenotype; ISO sequence orthology; ISS sequence or structural similarity

An intracellular signaling cassette that starts with the activation of a SMAD protein, leading to the formation of a complex with co-SMADs, which translocates to the nucleus and regulates transcription of specific target genes.

Genes annotated directly (18):
- Becn1 (beclin 1, autophagy related): involved in, ISO; IEA
- Ror2 (receptor tyrosine kinase-like orphan receptor 2): acts upstream of or within, IMP PMID:20660756
- Tgfbr1 (transforming growth factor, beta receptor I): acts upstream of or within, ISO PMID:16806156
- Bmper (BMP-binding endothelial regulator): involved in, IMP (part of BMP signaling pathway; has input Smad1; has input Smad5; has input Smad9) PMID:20807528
- Smad6 (SMAD family member 6): involved in, IBA
- Pml (promyelocytic leukemia): acts upstream of or within, IMP PMID:15356634
- Smad5 (SMAD family member 5): involved in, IGI with Bmp6 (occurs in liver; part of BMP signaling pathway) PMID:19252488; IGI with Smad1 (part of BMP signaling pathway) PMID:20843790; IBA; IEA
- Rbpms (RNA binding protein gene with multiple splicing): involved in, ISS; IEA; ISO
- Smad3 (SMAD family member 3): acts upstream of, ISO | acts upstream of or within, IGI with Smad2 PMID:23390484 | involved in, IBA; ISO; IEA
- Smad4 (SMAD family member 4): acts upstream of or within, IMP PMID:9420335 | involved in, IMP (part of transforming growth factor beta receptor signaling pathway) PMID:14691138; IBA; IEA; ISO
- Zmiz1 (zinc finger, MIZ-type containing 1): involved in, ISS; IEA; ISO
- Inhba (inhibin beta-A): involved in, ISO; IEA
- Tgfbr2 (transforming growth factor, beta receptor II): acts upstream of or within, IDA PMID:16806156
- Smad2 (SMAD family member 2): acts upstream of or within, IGI with Smad3 PMID:23390484; ISO PMID:16806156 | involved in, IBA; ISO; IEA
- Smad1 (SMAD family member 1): involved in, IGI with Bmp6 (occurs in liver; part of BMP signaling pathway) PMID:19252488; IGI with Smad5 (part of BMP signaling pathway) PMID:20843790; IBA; IEA; 1 more
- Smad9 (SMAD family member 9): involved in, IGI with Bmp6 (occurs in liver; part of BMP signaling pathway) PMID:19252488; IBA; IEA
- Magi2 (membrane associated guanylate kinase, WW and PDZ domain containing 2): involved in, IDA PMID:10681527
- Smad7 (SMAD family member 7): involved in, IMP (part of transforming growth factor beta receptor signaling pathway) PMID:18593713; IBA; IEA; ISO

Genes annotated directly: involved in, ISO (5):
- Acvr1c (activin A receptor, type IC)
- Acvr2a (activin receptor IIA)
- Map1lc3a (microtubule-associated protein 1 light chain 3 alpha)
- Mapk8 (mitogen-activated protein kinase 8)
- Runx2 (runt related transcription factor 2)

Genes annotated directly: involved in, IEA; ISO (5):
Wwtr1, Jun, Cited1, Hipk2, Fos

Identifier: GO:0060395
Parent terms: is a intracellular signaling cassette; part of cell surface receptor protein serine/threonine kinase signaling pathway
